Organism: Homo sapiens
Source: Probes & Drugs

Targets (7):
- GRIN1 (glutamate ionotropic receptor NMDA type subunit 1): biochemical pActivity 7.01
- GRIN2A (glutamate ionotropic receptor NMDA type subunit 2A): biochemical pActivity 7.01
- GRIN2B (glutamate ionotropic receptor NMDA type subunit 2B): biochemical pActivity 7.01
- GRIN2C (glutamate ionotropic receptor NMDA type subunit 2C): biochemical pActivity 7.01
- GRIN2D (glutamate ionotropic receptor NMDA type subunit 2D): biochemical pActivity 7.01
- GRIN3A (glutamate ionotropic receptor NMDA type subunit 3A): biochemical pActivity 7.01
- GRIN3B (glutamate ionotropic receptor NMDA type subunit 3B): biochemical pActivity 7.01

Compound: PD182454
